Gene list: GOMF_CERAMIDE_TRANSFER_ACTIVITY
Species: Mus musculus
Database: MSigDB 2026.2.Mm, GO molecular function
Description: ceramide transfer activity
Exact source: GO:0120017

Members (11):
Cert1, Cptp, Gltp, Gltpd2, Mttp, Pheta1, Pheta2, Plekha3, Plekha8, Plekhj1, Pltp
